bZIP50 binding targets (part 1 of 2)
Arabidopsis thaliana, Plant Cistrome DAP-seq (O'Malley et al. 2016)

Family: bZIP
GEO sample: GSM1925804
Assay: DAP-seq on PCR-amplified, unmethylated leaf genomic DNA
Peaks: 18402
Target rule: peak summit from 1,000 bp upstream to 200 bp downstream of the gene start

Genes with a peak near their start (5055):
4CL2, 4CL5, A/N-InvA, AACT1, AAE1, AAE14, AAH, AAP8, ABA2, ABAP1, ABC4, ABCA7, ABCB20, ABCB21, ABCB26, ABCB28, ABCB3, ABCC5, ABCC8, ABCE2, ABCF2, ABCG17, ABCG25, ABCG34, ABCG41,
ABCG7, ABCG8, ABCI17, ABCI18, ABCI19, ABCI21, ABIL1, ABO3, ABO5, ABR1, ACBP1, ACD32.1, ACDO1, ACLA-3, ACO3, ACR11, ACR12, ACR6, ACR8, ACX2, ACX4, ADG1, ADK, ADK2, ADR1-L1,
ADR1-L2, ADR1-L3, ADSS, AE7, AFB5, AFP2, AGAL1, AGC1.5, AGC2-1, AGL103, AGL26, AGL30, AGL46, AGL51, AGL75, AGL8, AGL93, AGO1, AGO2, AGO6, AGP11, AGP19, AGP24, AGP5, AGP6,
AGP7, AGT2, AGT3, AGY1, AIG2L, AILP1, AIP3, AIRP2, AKR4C10, AL1, ALA3, ALB1, ALC, ALDH2C4, ALDH5F1, ALE2, ALF4, ALG3, ALIS5, ALP, ALPHA-VPE, AMP1, AMSH1, AMSH2, AMT1;1,
AMT1;3, AMT1;4, AMT1;5, AN, ANK1, ANN5, ANT1, ANTR2, AOC3, AOX2, AP3, APD4, APE1, APG1, APG3, APG5, APK1A, APK4, APL1, APM1, APO4, APR2, APR3, APS2, APS3,
APT2, APTX, APX6, AQI, ARA4, ARAD1, ARAD2, ARC5, ARCK1, ARD3, ARFA1D, ARI11, ARI15, ARI16, ARI3, ARI8, ARIA, ARK2, ARL, ARP1, ARP5, ARP8, ARPN, ARR9, ASD1,
ASE3, ASG3, ASIL2, ASML2, ASPG1, ASPGA1, ASY1, ASY3, AT-HSFA5, AT-P4H-1, AT1G01170, AT1G01180, AT1G01225, AT1G01230, AT1G01355, AT1G01660, AT1G01710, AT1G01800, AT1G01870, AT1G01940, AT1G01970, AT1G02020, AT1G02040, AT1G02110, AT1G02370,
AT1G02410, AT1G02540, AT1G02550, AT1G02570, AT1G02660, AT1G02670, AT1G02710, AT1G02810, AT1G02816, AT1G03070, AT1G03140, AT1G03150, AT1G03260, AT1G03270, AT1G03350, AT1G03440, AT1G03495, AT1G03510, AT1G03515, AT1G03520, AT1G03540, AT1G03670, AT1G03700, AT1G03810, AT1G03910,
AT1G03935, AT1G03940, AT1G03982, AT1G03990, AT1G04030, AT1G04140, AT1G04230, AT1G04300, AT1G04380, AT1G04420, AT1G04445, AT1G04500, AT1G04501, AT1G04650, AT1G04670, AT1G04720, AT1G04850, AT1G04910, AT1G04930, AT1G04945, AT1G04960, AT1G04985, AT1G04990, AT1G05040, AT1G05070,
AT1G05080, AT1G05136, AT1G05270, AT1G05520, AT1G05740, AT1G05785, AT1G05805, AT1G05860, AT1G05920, AT1G05925, AT1G05930, AT1G06000, AT1G06010, AT1G06030, AT1G06240, AT1G06470, AT1G06510, AT1G06515, AT1G06860, AT1G06925, AT1G07025, AT1G07080, AT1G07210, AT1G07380, AT1G07500,
AT1G07660, AT1G07870, AT1G07920, AT1G07940, AT1G07970, AT1G08005, AT1G08160, AT1G08210, AT1G08592, AT1G08710, AT1G08790, AT1G08845, AT1G08940, AT1G09110, AT1G09157, AT1G09190, AT1G09290, AT1G09300, AT1G09510, AT1G09520, AT1G09575, AT1G09600, AT1G09660, AT1G09730, AT1G09800,
AT1G09820, AT1G09920, AT1G10090, AT1G10310, AT1G10385, AT1G10400, AT1G10800, AT1G10810, AT1G10880, AT1G10890, AT1G11230, AT1G11270, AT1G11300, AT1G11320, AT1G11380, AT1G11480, AT1G11510, AT1G11520, AT1G11540, AT1G11592, AT1G11630, AT1G11640, AT1G11684, AT1G11880, AT1G11900,
AT1G12130, AT1G12150, AT1G12160, AT1G12423, AT1G12440, AT1G12451, AT1G12490, AT1G12500, AT1G12600, AT1G12660, AT1G12855, AT1G12870, AT1G13230, AT1G13350, AT1G13470, AT1G13640, AT1G13755, AT1G13780, AT1G14205, AT1G14225, AT1G14230, AT1G14345, AT1G14430, AT1G14450, AT1G14490,
AT1G14518, AT1G14549, AT1G14550, AT1G14560, AT1G14642, AT1G14686, AT1G14940, AT1G14950, AT1G15002, AT1G15010, AT1G15015, AT1G15150, AT1G15165, AT1G15170, AT1G15175, AT1G15200, AT1G15250, AT1G15260, AT1G15270, AT1G15405, AT1G15410, AT1G15470, AT1G15480, AT1G15530, AT1G15590,
AT1G15620, AT1G15650, AT1G15810, AT1G15830, AT1G15970, AT1G16100, AT1G16180, AT1G16350, AT1G16430, AT1G16500, AT1G16560, AT1G16670, AT1G16840, AT1G16850, AT1G16870, AT1G16940, AT1G17310, AT1G17330, AT1G17340, AT1G17450, AT1G17520, AT1G17545, AT1G17570, AT1G17600, AT1G17610,
AT1G17615, AT1G17640, AT1G17670, AT1G18130, AT1G18170, AT1G18270, AT1G18280, AT1G18335, AT1G18486, AT1G18490, AT1G18680, AT1G18770, AT1G18773, AT1G18871, AT1G18940, AT1G19110, AT1G19240, AT1G19490, AT1G19650, AT1G19660, AT1G19680, AT1G19690, AT1G19840, AT1G19880, AT1G19900,
AT1G19960, AT1G20040, AT1G20070, AT1G20132, AT1G20225, AT1G20270, AT1G20280, AT1G20290, AT1G20300, AT1G20420, AT1G20430, AT1G20480, AT1G20490, AT1G20500, AT1G20515, AT1G20810, AT1G20823, AT1G20890, AT1G21160, AT1G21281, AT1G21326, AT1G21510, AT1G21530, AT1G21540, AT1G21610,
AT1G21670, AT1G21680, AT1G21738, AT1G21740, AT1G21940, AT1G21975, AT1G22080, AT1G22403, AT1G22600, AT1G22750, AT1G22767, AT1G22860, AT1G22870, AT1G22900, AT1G23040, AT1G23052, AT1G23280, AT1G23440, AT1G23710, AT1G23750, AT1G23810, AT1G23880, AT1G24060, AT1G24110, AT1G24130,
AT1G24256, AT1G24270, AT1G24480, AT1G24510, AT1G24530, AT1G24575, AT1G24580, AT1G25240, AT1G25375, AT1G25400, AT1G25420, AT1G25550, AT1G25570, AT1G26090, AT1G26100, AT1G26200, AT1G26218, AT1G26270, AT1G26660, AT1G26665, AT1G26762, AT1G26790, AT1G26900, AT1G27008, AT1G27050,
AT1G27060, AT1G27150, AT1G27240, AT1G27420, AT1G27470, AT1G27480, AT1G27530, AT1G27550, AT1G27640, AT1G27690, AT1G27880, AT1G27890, AT1G27921, AT1G27990, AT1G28070, AT1G28080, AT1G28135, AT1G28180, AT1G28281, AT1G28390, AT1G28540, AT1G28610, AT1G28680, AT1G28690, AT1G28720,
AT1G29030, AT1G29120, AT1G29250, AT1G29357, AT1G29480, AT1G29680, AT1G29710, AT1G29870, AT1G29880, AT1G30130, AT1G30250, AT1G30580, AT1G30630, AT1G30640, AT1G30730, AT1G30800, AT1G30870, AT1G30990, AT1G31150, AT1G31175, AT1G31450, AT1G31460, AT1G31760, AT1G31790, AT1G32160,
AT1G32172, AT1G32225, AT1G32260, AT1G32290, AT1G32430, AT1G32470, AT1G32580, AT1G32710, AT1G32760, AT1G32880, AT1G32910, AT1G32950, AT1G33220, AT1G33265, AT1G33290, AT1G33330, AT1G33350, AT1G33360, AT1G33430, AT1G33475, AT1G33590, AT1G33820, AT1G33925, AT1G34040, AT1G34050,
AT1G34110, AT1G34280, AT1G34420, AT1G34580, AT1G34630, AT1G35430, AT1G35516, AT1G35545, AT1G35610, AT1G35830, AT1G35900, AT1G36095, AT1G36150, AT1G36380, AT1G36675, AT1G36745, AT1G36942, AT1G37000, AT1G38950, AT1G42480, AT1G42710, AT1G43245, AT1G43415, AT1G43580, AT1G43630,
AT1G43910, AT1G43980, AT1G44125, AT1G44478, AT1G44542, AT1G44740, AT1G44770, AT1G44780, AT1G44830, AT1G44920, AT1G44990, AT1G45150, AT1G45160, AT1G45165, AT1G45207, AT1G45230, AT1G45248, AT1G45688, AT1G46554, AT1G47265, AT1G47310, AT1G47395, AT1G47497, AT1G47660, AT1G47820,
AT1G47970, AT1G48100, AT1G48180, AT1G48315, AT1G48330, AT1G48405, AT1G48570, AT1G48580, AT1G48740, AT1G48750, AT1G48770, AT1G48800, AT1G48820, AT1G48960, AT1G48990, AT1G49140, AT1G49150, AT1G49170, AT1G49330, AT1G49640, AT1G49850, AT1G50040, AT1G50190, AT1G50290, AT1G50380,
AT1G50450, AT1G50575, AT1G50680, AT1G50732, AT1G50910, AT1G50980, AT1G51172, AT1G51210, AT1G51350, AT1G51355, AT1G51370, AT1G51400, AT1G51480, AT1G51540, AT1G51560, AT1G51580, AT1G52325, AT1G52342, AT1G52415, AT1G52510, AT1G52590, AT1G52600, AT1G52680, AT1G52750, AT1G52860,
AT1G52990, AT1G53010, AT1G53025, AT1G53120, AT1G53163, AT1G53250, AT1G53290, AT1G53360, AT1G53410, AT1G53542, AT1G53550, AT1G53560, AT1G53660, AT1G53770, AT1G53780, AT1G54050, AT1G54120, AT1G54215, AT1G54240, AT1G54355, AT1G54680, AT1G54770, AT1G54860, AT1G54870, AT1G54930,
AT1G55220, AT1G55265, AT1G55365, AT1G55525, AT1G55546, AT1G55590, AT1G55630, AT1G55760, AT1G55820, AT1G55880, AT1G55890, AT1G56085, AT1G56090, AT1G56130, AT1G56145, AT1G56150, AT1G56180, AT1G56220, AT1G56270, AT1G56540, AT1G57590, AT1G58220, AT1G58265, AT1G59570, AT1G59725,
AT1G59790, AT1G59860, AT1G59885, AT1G59950, AT1G60080, AT1G60095, AT1G60130, AT1G60200, AT1G60230, AT1G60380, AT1G60640, AT1G60680, AT1G60700, AT1G60750, AT1G60760, AT1G61170, AT1G61240, AT1G61370, AT1G61390, AT1G61410, AT1G61415, AT1G61475, AT1G61730, AT1G61780, AT1G61790,
AT1G61920, AT1G61970, AT1G62150, AT1G62160, AT1G62181, AT1G62333, AT1G62420, AT1G62490, AT1G62760, AT1G62790, AT1G62820, AT1G62850, AT1G62978, AT1G63240, AT1G63290, AT1G63570, AT1G63590, AT1G63600, AT1G63860, AT1G63880, AT1G63980, AT1G64010, AT1G64020, AT1G64255, AT1G64260,
AT1G64572, AT1G64583, AT1G64600, AT1G65020, AT1G65030, AT1G65070, AT1G65080, AT1G65130, AT1G65140, AT1G65270, AT1G65280, AT1G65541, AT1G65720, AT1G66110, AT1G66180, AT1G66345, AT1G66540, AT1G66630, AT1G66640, AT1G66650, AT1G66850, AT1G67105, AT1G67360, AT1G67365, AT1G67390,
AT1G67400, AT1G67450, AT1G67470, AT1G67480, AT1G67540, AT1G67750, AT1G67785, AT1G67792, AT1G67820, AT1G67855, AT1G67870, AT1G67875, AT1G67900, AT1G67950, AT1G68070, AT1G68080, AT1G68300, AT1G68340, AT1G68500, AT1G68526, AT1G68670, AT1G68862, AT1G68875, AT1G68930, AT1G69150,
AT1G69330, AT1G69350, AT1G69430, AT1G69460, AT1G69470, AT1G69570, AT1G69800, AT1G69890, AT1G70220, AT1G70280, AT1G70420, AT1G70600, AT1G70640, AT1G70740, AT1G70770, AT1G71070, AT1G71170, AT1G71180, AT1G71210, AT1G71250, AT1G71280, AT1G71290, AT1G71530, AT1G71690, AT1G71840,
AT1G71910, AT1G71950, AT1G72020, AT1G72030, AT1G72100, AT1G72110, AT1G72120, AT1G72125, AT1G72170, AT1G72200, AT1G72230, AT1G72390, AT1G72530, AT1G72550, AT1G72620, AT1G72760, AT1G72800, AT1G72810, AT1G72820, AT1G72850, AT1G73090, AT1G73110, AT1G73180, AT1G73240, AT1G73320,
AT1G73390, AT1G73560, AT1G73570, AT1G73580, AT1G73750, AT1G73875, AT1G73885, AT1G73980, AT1G74050, AT1G74055, AT1G74070, AT1G74240, AT1G74300, AT1G74330, AT1G74360, AT1G74370, AT1G74390, AT1G74400, AT1G74448, AT1G74450, AT1G74470, AT1G74830, AT1G74860, AT1G74929, AT1G75000,
AT1G75200, AT1G75210, AT1G75260, AT1G75280, AT1G75300, AT1G75335, AT1G75340, AT1G75590, AT1G75620, AT1G75730, AT1G75810, AT1G76020, AT1G76185, AT1G76200, AT1G76240, AT1G76290, AT1G76360, AT1G76460, AT1G76520, AT1G76570, AT1G76600, AT1G76800, AT1G76870, AT1G76878, AT1G76880,
AT1G77020, AT1G77040, AT1G77170, AT1G77200, AT1G77220, AT1G77260, AT1G77270, AT1G77280, AT1G77290, AT1G77480, AT1G77500, AT1G77570, AT1G77640, AT1G77730, AT1G77765, AT1G77770, AT1G77780, AT1G77890, AT1G77910, AT1G77932, AT1G77940, AT1G78020, AT1G78040, AT1G78060, AT1G78170,
AT1G78230, AT1G78265, AT1G78280, AT1G78450, AT1G78640, AT1G78910, AT1G78995, AT1G79030, AT1G79130, AT1G79160, AT1G79290, AT1G79620, AT1G79710, AT1G79780, AT1G80030, AT1G80130, AT1G80230, AT1G80320, AT1G80360, AT1G80550, AT1G80555, AT1G80580, AT1G80780, AT1G80810, AT1G80910,
AT2G01010, AT2G01020, AT2G01021, AT2G01023, AT2G01050, AT2G01160, AT2G01275, AT2G01300, AT2G01422, AT2G01554, AT2G01580, AT2G01630, AT2G01640, AT2G01680, AT2G01740, AT2G02023, AT2G02026, AT2G02030, AT2G02050, AT2G02061, AT2G02410, AT2G02520, AT2G02610, AT2G02630, AT2G02835,
AT2G02840, AT2G03420, AT2G03740, AT2G03822, AT2G04090, AT2G04395, AT2G04410, AT2G04420, AT2G04740, AT2G04830, AT2G04870, AT2G04900, AT2G05220, AT2G05500, AT2G05530, AT2G05752, AT2G05755, AT2G06500, AT2G06555, AT2G06562, AT2G06845, AT2G06906, AT2G06908, AT2G06960, AT2G07200,
AT2G07310, AT2G07687, AT2G07750, AT2G07981, AT2G08986, AT2G09838, AT2G09840, AT2G09970, AT2G09990, AT2G10260, AT2G10340, AT2G10450, AT2G10602, AT2G10920, AT2G10921, AT2G10950, AT2G11623, AT2G11626, AT2G11890, AT2G12461, AT2G12900, AT2G13125, AT2G13272, AT2G13422, AT2G13440,
AT2G13510, AT2G13547, AT2G13690, AT2G13950, AT2G14520, AT2G14860, AT2G14880, AT2G15000, AT2G15320, AT2G15710, AT2G15770, AT2G16018, AT2G16020, AT2G16245, AT2G16340, AT2G16586, AT2G16676, AT2G16760, AT2G16890, AT2G16955, AT2G16980, AT2G17140, AT2G17350, AT2G17360, AT2G17670,
AT2G17695, AT2G17710, AT2G18070, AT2G18090, AT2G18190, AT2G18193, AT2G18240, AT2G18520, AT2G18735, AT2G18876, AT2G19150, AT2G19385, AT2G19410, AT2G19572, AT2G19680, AT2G20142, AT2G20170, AT2G20210, AT2G20250, AT2G20270, AT2G20360, AT2G20420, AT2G20670, AT2G20710, AT2G20790,
AT2G20835, AT2G20870, AT2G20920, AT2G21030, AT2G21040, AT2G21045, AT2G21110, AT2G21120, AT2G21290, AT2G21350, AT2G21360, AT2G21440, AT2G21480, AT2G21510, AT2G21680, AT2G21690, AT2G21700, AT2G21760, AT2G21810, AT2G21860, AT2G21920, AT2G21960, AT2G21980, AT2G22030, AT2G22080,
AT2G22088, AT2G22241, AT2G22610, AT2G22820, AT2G22880, AT2G22890, AT2G23067, AT2G23118, AT2G23120, AT2G23160, AT2G23171, AT2G23200, AT2G23210, AT2G23390, AT2G23400, AT2G23672, AT2G23890, AT2G24140, AT2G24250, AT2G24320, AT2G24460, AT2G24510, AT2G24545, AT2G24550, AT2G24592,
AT2G24617, AT2G24696, AT2G24990, AT2G25130, AT2G25260, AT2G25310, AT2G25330, AT2G25430, AT2G25460, AT2G25520, AT2G25610, AT2G25625, AT2G25650, AT2G25737, AT2G25740, AT2G25760, AT2G25800, AT2G25870, AT2G25920, AT2G25970, AT2G26090, AT2G26160, AT2G26340, AT2G26390, AT2G26490,
AT2G26780, AT2G26882, AT2G27090, AT2G27130, AT2G27310, AT2G27330, AT2G27340, AT2G27390, AT2G27420, AT2G27480, AT2G27660, AT2G27680, AT2G27720, AT2G27750, AT2G27800, AT2G27940, AT2G28200, AT2G28400, AT2G28426, AT2G28450, AT2G28460, AT2G28480, AT2G28490, AT2G28720, AT2G28790,
AT2G28940, AT2G28990, AT2G29065, AT2G29260, AT2G29263, AT2G29430, AT2G29500, AT2G29510, AT2G29590, AT2G29628, AT2G29770, AT2G29780, AT2G29800, AT2G29810, AT2G29820, AT2G29880, AT2G30000, AT2G30060, AT2G30115, AT2G30150, AT2G30180, AT2G30270, AT2G30560, AT2G30760, AT2G30766,
AT2G31018, AT2G31040, AT2G31150, AT2G31290, AT2G31432, AT2G31600, AT2G31610, AT2G31670, AT2G31690, AT2G31800, AT2G31810, AT2G31945, AT2G32050, AT2G32090, AT2G32220, AT2G32240, AT2G32320, AT2G32360, AT2G32840, AT2G32905, AT2G32910, AT2G33140, AT2G33260, AT2G33350, AT2G33430,
AT2G33435, AT2G33440, AT2G33490, AT2G33550, AT2G33640, AT2G33690, AT2G33796, AT2G33855, AT2G34030, AT2G34330, AT2G34340, AT2G34380, AT2G34580, AT2G34585, AT2G34620, AT2G34740, AT2G34970, AT2G34990, AT2G35310, AT2G35410, AT2G35450, AT2G35480, AT2G35580, AT2G35605, AT2G35615,
AT2G35637, AT2G35640, AT2G35742, AT2G35795, AT2G35820, AT2G35840, AT2G35880, AT2G35920, AT2G36030, AT2G36090, AT2G36130, AT2G36140, AT2G36145, AT2G36200, AT2G36261, AT2G36300, AT2G36340, AT2G36360, AT2G36370, AT2G36510, AT2G36560, AT2G36780, AT2G36950, AT2G37140, AT2G37195,
AT2G37240, AT2G37310, AT2G37320, AT2G37370, AT2G37530, AT2G37585, AT2G37660, AT2G37780, AT2G37810, AT2G37870, AT2G38010, AT2G38070, AT2G38350, AT2G38365, AT2G38430, AT2G38510, AT2G38544, AT2G38570, AT2G38646, AT2G38695, AT2G38840, AT2G38900, AT2G38905, AT2G39000, AT2G39160,
AT2G39170, AT2G39260, AT2G39270, AT2G39390, AT2G39400, AT2G39415, AT2G39430, AT2G39500, AT2G39580, AT2G39630, AT2G39670, AT2G39725, AT2G39782, AT2G39851, AT2G39865, AT2G39870, AT2G39950, AT2G40050, AT2G40280, AT2G40310, AT2G40400, AT2G40430, AT2G40480, AT2G40600, AT2G40640,
AT2G40700, AT2G40710, AT2G40711, AT2G40780, AT2G40860, AT2G40910, AT2G40990, AT2G41020, AT2G41080, AT2G41130, AT2G41190, AT2G41250, AT2G41312, AT2G41342, AT2G41451, AT2G41600, AT2G41610, AT2G41710, AT2G41870, AT2G41945, AT2G41950, AT2G42030, AT2G42040, AT2G42150, AT2G42170,
AT2G42240, AT2G42365, AT2G42390, AT2G42750, AT2G42770, AT2G42780, AT2G42910, AT2G42920, AT2G42950, AT2G42955, AT2G42975, AT2G43090, AT2G43110, AT2G43120, AT2G43140, AT2G43235, AT2G43240, AT2G43261, AT2G43300, AT2G43390, AT2G43480, AT2G43500, AT2G43550, AT2G43800, AT2G43890,
AT2G43960, AT2G44020, AT2G44030, AT2G44065, AT2G44175, AT2G44255, AT2G44300, AT2G44304, AT2G44310, AT2G44360, AT2G44410, AT2G44640, AT2G44700, AT2G44730, AT2G44735, AT2G44800, AT2G44940, AT2G45030, AT2G45040, AT2G45060, AT2G45290, AT2G45320, AT2G45340, AT2G45406, AT2G45590,
AT2G45685, AT2G45720, AT2G45820, AT2G46160, AT2G46200, AT2G46230, AT2G46290, AT2G46300, AT2G46308, AT2G46360, AT2G46375, AT2G46630, AT2G46670, AT2G46787, AT2G46810, AT2G46910, AT2G46995, AT2G47010, AT2G47115, AT2G47200, AT2G47210, AT2G47330, AT2G47340, AT2G47350, AT2G47370,
AT2G47380, AT2G47390, AT2G47640, AT2G47670, AT2G47710, AT2G47720, AT2G47740, AT2G47830, AT2G47844, AT2G47850, AT2G47950, AT2G47960, AT2G48020, AT2G48075, AT2G48080, AT2G48130, AT3G01010, AT3G01015, AT3G01060, AT3G01160, AT3G01170, AT3G01360, AT3G01520, AT3G01570, AT3G01572,
AT3G01580, AT3G01620, AT3G01705, AT3G01720, AT3G01730, AT3G01830, AT3G01850, AT3G01860, AT3G01930, AT3G01950, AT3G01960, AT3G01961, AT3G01980, AT3G02010, AT3G02060, AT3G02070, AT3G02100, AT3G02120, AT3G02125, AT3G02290, AT3G02370, AT3G02390, AT3G02420, AT3G02430, AT3G02510,
AT3G02645, AT3G02760, AT3G02960, AT3G03080, AT3G03100, AT3G03130, AT3G03140, AT3G03150, AT3G03280, AT3G03290, AT3G03320, AT3G03341, AT3G03350, AT3G03370, AT3G03410, AT3G03420, AT3G03440, AT3G03456, AT3G03680, AT3G03790, AT3G03890, AT3G03920, AT3G04000, AT3G04320, AT3G04330,
AT3G04350, AT3G04590, AT3G04650, AT3G04732, AT3G04820, AT3G04830, AT3G04930, AT3G04970, AT3G05000, AT3G05080, AT3G05155, AT3G05180, AT3G05190, AT3G05260, AT3G05425, AT3G05430, AT3G05550, AT3G05600, AT3G05675, AT3G05725, AT3G05760, AT3G05770, AT3G05937, AT3G05990, AT3G06070,
AT3G06142, AT3G06180, AT3G06200, AT3G06320, AT3G06440, AT3G06460, AT3G06470, AT3G06480, AT3G06520, AT3G06545, AT3G06570, AT3G06590, AT3G06750, AT3G06870, AT3G06962, AT3G06970, AT3G07150, AT3G07215, AT3G07250, AT3G07260, AT3G07273, AT3G07300, AT3G07440, AT3G07500, AT3G07510,
AT3G07540, AT3G07760, AT3G07850, AT3G07860, AT3G07910, AT3G08670, AT3G08750, AT3G08780, AT3G08790, AT3G08820, AT3G08840, AT3G08890, AT3G08910, AT3G08930, AT3G09010, AT3G09060, AT3G09200, AT3G09360, AT3G09480, AT3G09500, AT3G09550, AT3G09580, AT3G09585, AT3G09630, AT3G09690,
AT3G09700, AT3G10030, AT3G10130, AT3G10210, AT3G10350, AT3G10510, AT3G10526, AT3G10580, AT3G10680, AT3G10750, AT3G11060, AT3G11070, AT3G11110, AT3G11120, AT3G11130, AT3G11150, AT3G11325, AT3G11385, AT3G11395, AT3G11450, AT3G11530, AT3G11560, AT3G11580, AT3G11680, AT3G11780,
AT3G11800, AT3G11810, AT3G11825, AT3G11830, AT3G11950, AT3G11960, AT3G12130, AT3G12290, AT3G12370, AT3G12410, AT3G12440, AT3G12460, AT3G12470, AT3G12545, AT3G12587, AT3G12650, AT3G12685, AT3G12830, AT3G12870, AT3G12955, AT3G13227, AT3G13230, AT3G13310, AT3G13510, AT3G13525,
AT3G13930, AT3G14060, AT3G14160, AT3G14170, AT3G14320, AT3G14380, AT3G14580, AT3G14595, AT3G14670, AT3G14710, AT3G14880, AT3G14910, AT3G15180, AT3G15280, AT3G15290, AT3G15518, AT3G15520, AT3G15548, AT3G15550, AT3G15670, AT3G15740, AT3G15750, AT3G15780, AT3G15860, AT3G15870,
AT3G15920, AT3G15930, AT3G15940, AT3G16010, AT3G16020, AT3G16117, AT3G16120, AT3G16280, AT3G16300, AT3G16350, AT3G16750, AT3G16990, AT3G17020, AT3G17152, AT3G17270, AT3G17410, AT3G17530, AT3G17550, AT3G17560, AT3G17640, AT3G17770, AT3G17780, AT3G17830, AT3G17940, AT3G17950,
AT3G18020, AT3G18170, AT3G18190, AT3G18280, AT3G18291, AT3G18295, AT3G18300, AT3G18350, AT3G18362, AT3G18535, AT3G18779, AT3G18860, AT3G19002, AT3G19080, AT3G19235, AT3G19274, AT3G19460, AT3G19480, AT3G19740, AT3G19895, AT3G20010, AT3G20200, AT3G20340, AT3G20510, AT3G20555,
AT3G20690, AT3G20760, AT3G20820, AT3G20850, AT3G20898, AT3G20980, AT3G21140, AT3G21215, AT3G21290, AT3G21300, AT3G21320, AT3G21460, AT3G21475, AT3G21540, AT3G21590, AT3G21600, AT3G21610, AT3G21650, AT3G21660, AT3G21755, AT3G21781, AT3G21805, AT3G21945, AT3G21980, AT3G22070,
AT3G22100, AT3G22121, AT3G22230, AT3G22235, AT3G22250, AT3G22410, AT3G22450, AT3G22510, AT3G22560, AT3G22670, AT3G22690, AT3G22700, AT3G22723, AT3G22770, AT3G22980, AT3G23080, AT3G23620, AT3G23660, AT3G23700, AT3G23750, AT3G23840, AT3G23940, AT3G24000, AT3G24060, AT3G24110,
AT3G24180, AT3G24190, AT3G24230, AT3G24516, AT3G24517, AT3G24518, AT3G24570, AT3G24580, AT3G24600, AT3G24690, AT3G24710, AT3G24760, AT3G24780, AT3G24820, AT3G24830, AT3G24860, AT3G24929, AT3G25060, AT3G25160, AT3G25290, AT3G25400, AT3G25880, AT3G25990, AT3G26115, AT3G26130,
AT3G26140, AT3G26235, AT3G26350, AT3G26360, AT3G26460, AT3G26670, AT3G27120, AT3G27180, AT3G27360, AT3G27400, AT3G27600, AT3G27680, AT3G27845, AT3G27884, AT3G27900, AT3G27990, AT3G28040, AT3G28140, AT3G28170, AT3G28193, AT3G28200, AT3G28260, AT3G28320, AT3G28330, AT3G28430,
AT3G28510, AT3G28590, AT3G28620, AT3G28720, AT3G28900, AT3G29010, AT3G29033, AT3G29070, AT3G29075, AT3G29095, AT3G29110, AT3G29180, AT3G29230, AT3G29240, AT3G29300, AT3G29305, AT3G29310, AT3G29430, AT3G29639, AT3G29720, AT3G29750, AT3G30160, AT3G30220, AT3G30222, AT3G30370,
AT3G30805, AT3G30820, AT3G31051, AT3G31950, AT3G32160, AT3G32180, AT3G32200, AT3G32896, AT3G32905, AT3G32940, AT3G41761, AT3G41762, AT3G41768, AT3G41979, AT3G42148, AT3G42150, AT3G42160, AT3G42380, AT3G42630, AT3G42660, AT3G42725, AT3G42786, AT3G43250, AT3G43340, AT3G43430,
AT3G43431, AT3G43583, AT3G44070, AT3G44140, AT3G44180, AT3G44190, AT3G44261, AT3G44326, AT3G44370, AT3G44400, AT3G44580, AT3G44610, AT3G44690, AT3G44704, AT3G44755, AT3G45050, AT3G45220, AT3G45510, AT3G45530, AT3G45560, AT3G45620, AT3G45720, AT3G45820, AT3G45830, AT3G45950,
AT3G45955, AT3G45990, AT3G46070, AT3G46080, AT3G46170, AT3G46210, AT3G46280, AT3G46450, AT3G46630, AT3G46750, AT3G46890, AT3G46904, AT3G46960, AT3G47170, AT3G47380, AT3G47610, AT3G47830, AT3G47850, AT3G48020, AT3G48237, AT3G48240, AT3G48275, AT3G48298, AT3G48460, AT3G48550,
AT3G48810, AT3G49140, AT3G49190, AT3G49220, AT3G49420, AT3G49460, AT3G49645, AT3G49720, AT3G49770, AT3G49820, AT3G49830, AT3G49910, AT3G49930, AT3G49980, AT3G49990, AT3G50140, AT3G50180, AT3G50230, AT3G50270, AT3G50370, AT3G50505, AT3G50650, AT3G50651, AT3G50674, AT3G50685,
AT3G50690, AT3G50710, AT3G50751, AT3G50790, AT3G50845, AT3G50850, AT3G50860, AT3G50895, AT3G50910, AT3G51000, AT3G51070, AT3G51200, AT3G51265, AT3G51270, AT3G51320, AT3G51340, AT3G51370, AT3G51470, AT3G51700, AT3G51710, AT3G51890, AT3G51930, AT3G51980, AT3G51990, AT3G52040,
AT3G52070, AT3G52072, AT3G52130, AT3G52302, AT3G52460, AT3G52520, AT3G52550, AT3G52730, AT3G52860, AT3G52900, AT3G52905, AT3G53080, AT3G53320, AT3G53330, AT3G53380, AT3G53390, AT3G53400, AT3G53402, AT3G53440, AT3G53640, AT3G53650, AT3G53690, AT3G53830, AT3G53860, AT3G53870,
AT3G54000, AT3G54100, AT3G54190, AT3G54210, AT3G54240, AT3G54440, AT3G54500, AT3G54510, AT3G54625, AT3G54830, AT3G54910, AT3G54940, AT3G55070, AT3G55080, AT3G55140, AT3G55540, AT3G55600, AT3G55680, AT3G55690, AT3G55710, AT3G55795, AT3G55840, AT3G56020, AT3G56080, AT3G56500,
AT3G56550, AT3G56570, AT3G56600, AT3G56750, AT3G56770, AT3G56870, AT3G57020, AT3G57110, AT3G57310, AT3G57320, AT3G57370, AT3G57490, AT3G57540, AT3G57570, AT3G57680, AT3G57770, AT3G57958, AT3G57960, AT3G57970, AT3G57980, AT3G58110, AT3G58140, AT3G58165, AT3G58210, AT3G58260,
AT3G58270, AT3G58320, AT3G58410, AT3G58440, AT3G58450, AT3G58530, AT3G58640, AT3G58830, AT3G58900, AT3G59130, AT3G59270, AT3G59330, AT3G59390, AT3G59470, AT3G59580, AT3G59695, AT3G59765, AT3G59845, AT3G60200, AT3G60310, AT3G60420, AT3G60450, AT3G60480, AT3G60490, AT3G60510,
AT3G60690, AT3G60730, AT3G60790, AT3G60897, AT3G61010, AT3G61117, AT3G61260, AT3G61540, AT3G61571, AT3G61670, AT3G61715, AT3G61723, AT3G61750, AT3G61755, AT3G61825, AT3G61826, AT3G61930, AT3G61980, AT3G62097, AT3G62120, AT3G62245, AT3G62320, AT3G62360, AT3G62370, AT3G62710,
AT3G62850, AT3G62860, AT3G62920, AT3G62960, AT3G62988, AT3G62990, AT3G63020, AT3G63070, AT3G63095, AT3G63220, AT3G63230, AT3G63233, AT3G63290, AT3G63360, AT3G63510, AT3G63540, AT4G00005, AT4G00085, AT4G00090, AT4G00342, AT4G00350, AT4G00390, AT4G00520, AT4G00610, AT4G00695,
AT4G00750, AT4G00752, AT4G00893, AT4G00895, AT4G00905, AT4G01030, AT4G01040, AT4G01130, AT4G01230, AT4G01328, AT4G01335, AT4G01380, AT4G01600, AT4G01670, AT4G01671, AT4G01810, AT4G01860, AT4G01865, AT4G01870, AT4G01910, AT4G01915, AT4G01985, AT4G01995, AT4G02040, AT4G02120,
AT4G02210, AT4G02250, AT4G02320, AT4G02340, AT4G02450, AT4G02620, AT4G02655, AT4G02760, AT4G02940, AT4G03010, AT4G03100, AT4G03135, AT4G03150, AT4G03160, AT4G03565, AT4G03610, AT4G04370, AT4G04730, AT4G05091, AT4G05150, AT4G05220, AT4G05265, AT4G05270, AT4G05340, AT4G05350,
AT4G05360, AT4G05430, AT4G05470, AT4G05497, AT4G06490, AT4G06583, AT4G06639, AT4G06701, AT4G07932, AT4G07950, AT4G08210, AT4G08250, AT4G08455, AT4G08550, AT4G08630, AT4G08730, AT4G08867, AT4G08868, AT4G09040, AT4G09150, AT4G09440, AT4G09520, AT4G09587, AT4G09630, AT4G10150,
AT4G10490, AT4G10500, AT4G10680, AT4G10730, AT4G10740, AT4G10800, AT4G10815, AT4G10940, AT4G11180, AT4G11210, AT4G11320, AT4G11350, AT4G11355, AT4G11655, AT4G11680, AT4G11690, AT4G11730, AT4G11800, AT4G11870, AT4G11930, AT4G11940, AT4G11985, AT4G11990, AT4G12115, AT4G12170,
AT4G12190, AT4G12280, AT4G12382, AT4G12580, AT4G12640, AT4G12700, AT4G12735, AT4G12740, AT4G12830, AT4G13010, AT4G13030, AT4G13180, AT4G13270, AT4G13490, AT4G13500, AT4G13530, AT4G13600, AT4G13630, AT4G13680, AT4G13730, AT4G13780, AT4G13860, AT4G13955, AT4G14050, AT4G14060,
AT4G14090, AT4G14096, AT4G14100, AT4G14160, AT4G14170, AT4G14225, AT4G14315, AT4G14490, AT4G14500, AT4G14530, AT4G14600, AT4G14695, AT4G14805, AT4G14900, AT4G15000, AT4G15010, AT4G15020, AT4G15120, AT4G15270, AT4G15450, AT4G15460, AT4G15520, AT4G15620, AT4G15710, AT4G15715
